# chromatin assembly (GO:0031497)

Organism: Caenorhabditis elegans
Source: WormEnrichr library GO Biological Process 2018
Set type: genes annotated to a Gene Ontology biological process

Genes (20):
F30F8.10 his-71 his-11 his-39 his-48 his-73 ZC155.2 F20D6.9 chaf-2 his-69 his-4 his-40 chaf-1 his-70 his-72 his-41 hcp-3 his-74 his-2 cpar-1
